Organism: Homo sapiens
Source: Enrichr library Rummagene signatures
Set type: gene sets mined from supplementary tables of open-access papers
Resource: https://rummagene.com/

Labelled down (18):
FOXO3 YY1 SOAT1 USF2 POU1F1 SREBF1 REST NF1 ELF2 HOXA3 HIF1A PAX2 GATA2 MYB PPARG GFI1 MYOD1 HNF4A

Set: PMC4496176-oncotarget-06-8687-s003.xls-breast Down-Regulated-04142 Lysosome 31
Study: PMC4496176
